regulation of endothelial cell proliferation (GO:0001936)
Rattus norvegicus, miEAA, GO Annotations indirect mature

microRNAs (8):
rno-miR-21-5p rno-miR-214-3p rno-miR-320-3p rno-miR-322-5p rno-miR-331-3p rno-miR-494-3p rno-miR-99a-5p rno-miR-9a-5p
